# neuronal cell body

Organism: Danio rerio
Source: Gene Ontology annotations
Aspect: cellular component
Evidence codes: IBA biological aspect of ancestor; IDA direct assay; ISS sequence or structural similarity

The portion of a neuron that includes the nucleus, but excludes cell projections such as axons and dendrites.

Genes annotated directly (4):
- als2a (alsin Rho guanine nucleotide exchange factor ALS2 a): located in, ISS
- pi4k2a (phosphatidylinositol 4-kinase type 2 alpha): located in, ISS
- il1rapl1b (interleukin 1 receptor accessory protein like 1b): located in, IDA PMID:18657618
- gal (galanin and GMAP prepropeptide): is active in, IBA | located in, IDA PMID:27315774

Genes annotated directly: is active in, IBA (33):
- brinp3b (BMP/retinoic acid inducible neural specific 3b)
- chrna11 (cholinergic receptor, nicotinic, alpha 11)
- chrna8 (cholinergic receptor, nicotinic, alpha 8)
- cntf (ciliary neurotrophic factor)
- dscamb (DS cell adhesion molecule b)
- gall (galanin-like)
- kcna1a (potassium voltage-gated channel subfamily A member 1a)
- kcna1b (potassium voltage-gated channel subfamily A member 1b)
- kcnb2a (potassium voltage-gated channel subfamily B member 2a)
- kcnb2b (potassium voltage-gated channel subfamily B member 2b)
- kcnd1 (potassium voltage-gated channel subfamily D member 1)
- kcnd2 (potassium voltage-gated channel subfamily D member 2)
- kcnd3 (potassium voltage-gated channel subfamily D member 3)
- kcnn3 (potassium calcium-activated channel subfamily N member 3)
- kcnn4 (potassium intermediate/small conductance calcium-activated channel, subfamily N, member 4)
- klhl14 (kelch like family member 14)
- kndc1 (kinase non-catalytic C-lobe domain containing 1)
- map1aa (microtubule-associated protein 1Aa)
- map1sb (microtubule-associated protein 1Sb)
- mast1a (microtubule associated serine/threonine kinase 1a)
- mast1b (microtubule associated serine/threonine kinase 1b)
- penka (proenkephalin a)
- pnoca (prepronociceptin a)
- ppp1r1b (protein phosphatase 1, regulatory (inhibitor) subunit 1B)
- rab1aa (RAB1A, member RAS oncogene family a)
- sarm1 (sterile alpha and TIR motif containing 1)
- sez6a (seizure related 6 homolog a)
- slc12a2 (solute carrier family 12 member 2)
- slc12a5b (solute carrier family 12 member 5b)
- sncgb (synuclein, gamma b (breast cancer-specific protein 1))
- stau2 (staufen double-stranded RNA binding protein 2)
- strn3 (striatin, calmodulin binding protein 3)
- strn4 (striatin, calmodulin binding protein 4)

Further genes annotated to more specific terms (35):
atoh7, cacna1c, cdk5r1b, cplx1, cplx2b, crmp1, dbnlb, dhx36, dip2ba, dlg2, elavl4, fzd5, gigyf2, glra1, kcnb1, kcnc1b, kcnc3b, kcnk1b, klhl24a, map2, myo1d, neurl1aa, oprm1, ptprda, rgs8,
rogdi, rtn4rl1a, shtn1, si:ch73-334d15.4, sirt2, slc5a7b, slc6a2, smn1, sorcs2, th2

Identifier: GO:0043025
Synonyms: neuron cell body; neuronal cell soma
Parent terms: is a cell body; part of somatodendritic compartment
Child terms with annotated genes: neuronal cell body membrane (5); axon hillock (1); perikaryon (34)
